Transcription factor: PRDM14 (PR/SET domain 14)
Species: Homo sapiens
Database: ChEA3, Enrichr query co-occurrence library
Content: the 300 genes that most often appear with the factor in gene lists submitted for enrichment analysis

Co-occurring genes (296):
SOX2, NANOG, ZFP42, NCOA3, OTX2, ZIC3, NR5A2, FOXD3, POU5F1, MYCN, DNMT3B, SALL4, KLF4, GLI2, TERF1, GBX2, JARID2, TBX3, ZIC5, LEFTY2, CRIPTO, COBL, TFAP2C, ZSCAN10, TRIM71,
LEFTY1, LIN28A, NODAL, DPPA2, ZIC2, USP44, LHFPL3, AURKB, L1TD1, PAX6, SFRP2, DPPA4, FGF4, FZD5, GRHL2, MYB, SLC15A1, PHC1, ESRRB, KIT, VASH2, MMP25, LIN28B, HOOK1, SLCO4C1,
TCL1A, SALL3, SALL1, CRABP1, EYA1, FZD7, TINAGL1, DDR2, LPAR1, TET1, SOX17, CHEK2, CNMD, PAX3, MSC, GATA3, INHBB, SLC6A2, SFRP1, EPHA4, KCNG3, MREG, KDR, MYBL2, PRDM1,
ALPL, PTPRZ1, HOOK2, VRTN, PLPPR3, MOCOS, CXCR4, PITX2, CYP26A1, CHD6, SEMA6A, EOMES, OLIG3, SLCO5A1, CXCL12, SOX3, UTF1, TNFRSF8, WT1, IGSF21, KIF1A, CDH15, GATA4, ACOXL, VSIG2,
GRIK3, BCL11A, SOX21, LRIG1, BMP7, PMEL, PTP4A3, CAMKV, SYT6, NPTX2, GABRB3, BHLHE40, GLDC, TFCP2L1, TCF7L1, LAMC2, UNC5D, CYP2S1, NELL2, NMNAT2, ELAVL2, NTN1, DMRT1, SP5, CADPS2,
DLEC1, BMP4, SULF1, RGS18, FGFR2, ATF3, SATB2, FOXA2, ESRP1, HESX1, CXXC1, MYC, TBXT, ESRRG, SLC7A3, KCNK5, SGK3, NPPC, ECEL1, INSM1, SGK1, HEY2, KLF5, NIBAN1, LCK,
RGMA, GATA6, THBS1, LHX1, SYT2, DUSP29, TRIML2, CCN2, GDF3, ACTA1, NR0B1, CLDN6, RPRM, PRDM16, FLT1, PIPOX, MME, CHST8, MEIS2, ZIC1, SOX11, PREX2, PXDN, BEND4, LMX1A,
EGLN3, CACNA1A, FN1, FGFR1, IGF2BP1, PCDH8, KCNN2, B3GNT7, SFMBT2, AASS, EGR1, PMAIP1, CDH19, LHX5, IGFBP5, TBX15, GALNTL6, CECR2, GRID2, TUBB2B, SALL2, LRAT, PKN1, SHISA2, BDNF,
NR2F2, FZR1, TGIF1, PCDH1, IGFBP2, ALX4, KLF2, EVX1, LRRC2, GRM4, FZD9, ST14, CA4, ILDR1, MSX2, NEUROD1, SYT13, ABTB3, ESR1, WFDC2, RASL11B, S100G, PRMT8, PODXL, LGALSL,
KDM5B, DLGAP3, SOX9, ELF3, AP1M2, COLEC11, PDGFRA, TAFA4, ETV4, COL18A1, MEIS1, CDC50B, HS6ST1, EN1, PDZD4, THBS2, ZYG11A, TENM4, IDO1, SIM1, GFPT2, EFNA5, PROX1, HES3, SP8,
COL2A1, CACNA1E, SMPDL3B, BCL11B, HHAT, GATA2, SPRY2, LAD1, LMX1B, SULF2, UPP1, HAND1, LRP2, MRTFA, TEAD4, ACKR3, RUNX1T1, DPP6, TRPM2, SEMA5B, TCF7L2, IGF2BP3, ZMAT4, SPRY4, CDKN1A,
SOX1, EBF1, SMAD7, SIM2, TMEM132B, DPP10, PBX1, FUT9, FOXP1, NFE2L3, ANK1, CADM1, GPC4, PIM2, TNS3, ROBO1, KIF26B, SOX13, KIF5C, MECOM, LGALS12
